Adult Yolk Sac Tumor
Homo sapiens, Harmonizome dataset DisGeNET Gene-Disease Associations

Link: https://www.disgenet.org/browser/0/1/0/C1332221
Set type: disease
Association: gene-disease associations curated from genetic association studies
Measurement: genetic association by data aggregation from genome-wide association and other genetic association studies

Genes (29):
GPC3, CGA, SLC22A3, SOX2, AFP, NANOG, CGB8, KIF20B, CGB3, GDF3, CKAP4, DNMT3L, SSRP1, CGB5, NR5A1, CTLA4, LEFTY1, RPE65, SALL4, POU5F1, CTNNB1, TNFRSF8, TP53, CDX2, UVRAG,
NES, TP63, POMC, SRY
